# Ganglioglioma

Organism: Homo sapiens
Source: miEAA, HMDD precursor

microRNAs (2):
hsa-mir-519d, hsa-mir-4758
